regulation of neurotransmitter receptor activity (GO:0099601)
Homo sapiens, miEAA, GO Annotations indirect mature

microRNAs (1):
hsa-miR-744-5p
